Organism: Homo sapiens
Source: miEAA, GO Annotations indirect mature

microRNAs (62):
hsa-miR-103a-3p hsa-miR-10a-3p hsa-miR-15a-5p hsa-miR-15b-5p hsa-miR-16-5p hsa-miR-187-5p hsa-miR-193a-5p hsa-miR-195-5p hsa-miR-214-3p hsa-miR-221-3p hsa-miR-222-3p hsa-miR-296-3p hsa-miR-302b-5p hsa-miR-302c-5p hsa-miR-302d-5p hsa-miR-3143 hsa-miR-3162-3p hsa-miR-3202 hsa-miR-320a-3p hsa-miR-338-5p hsa-miR-3529-3p hsa-miR-3619-5p hsa-miR-3960 hsa-miR-424-5p hsa-miR-4287
hsa-miR-433-3p hsa-miR-4436b-3p hsa-miR-4467 hsa-miR-4469 hsa-miR-4476 hsa-miR-4524a-5p hsa-miR-4524b-5p hsa-miR-4632-5p hsa-miR-4685-3p hsa-miR-4713-5p hsa-miR-4760-3p hsa-miR-497-5p hsa-miR-503-5p hsa-miR-548v hsa-miR-6165 hsa-miR-628-5p hsa-miR-629-3p hsa-miR-646 hsa-miR-664b-5p hsa-miR-6735-5p hsa-miR-6814-5p hsa-miR-6820-5p hsa-miR-6838-5p hsa-miR-6867-3p hsa-miR-6876-5p
hsa-miR-6879-5p hsa-miR-711 hsa-miR-7113-3p hsa-miR-7154-5p hsa-miR-761 hsa-miR-7843-5p hsa-miR-8060 hsa-miR-8072 hsa-miR-8075 hsa-miR-873-5p hsa-miR-885-3p hsa-miR-98-5p

microRNA set: optic cup structural organization (GO:0003409)
